# Arp2/3 protein complex

Organism: Caenorhabditis elegans
Source: Gene Ontology annotations
Aspect: cellular component
Evidence codes: IBA biological aspect of ancestor; IEA electronic annotation

A stable protein complex that contains two actin-related proteins, Arp2 and Arp3, and five novel proteins (ARPC1-5), and functions in the nucleation of branched actin filaments.

Genes annotated directly (2):
- arx-2 (Actin-related protein 2): part of, IBA
- arx-1 (Actin-related protein 3): part of, IBA

Genes annotated directly: part of, IEA; IBA (6):
- arx-3 (Actin-related protein 2/3 complex subunit)
- arx-4 (putative actin-related protein 2/3 complex subunit 2)
- arx-5 (putative actin-related protein 2/3 complex subunit 3)
- arx-6 (putative actin-related protein 2/3 complex subunit 4)
- arx-7 (Actin-related protein 2/3 complex subunit 5)
- C46H11.3 (putative actin-related protein 2/3 complex subunit 5)

Identifier: GO:0005885
Parent terms: is a protein-containing complex; part of actin cytoskeleton
